Organism: Homo sapiens
Source: ChEA3 tissue library, skin
Content: genes co-expressed with the factor in samples of this tissue

Co-expressed genes (300):
THY1, EVA1B, NFATC4, CNTNAP1, CLIP3, CD248, MRC2, MXRA8, CREB3L1, RTL8C, EMILIN1, KANK2, LOXL1, ADGRA2, CERCAM, FKBP10, SHISA4, SYDE1, TRIOBP, ARHGEF25, DMPK, SCARF2, EFEMP2, CLEC11A, FLOT1,
RCN3, PCOLCE, MYL9, P3H3, PIP5K1C, VASN, MRGPRF, ANXA6, IGFBP4, ENG, SERPINH1, ZBTB47, ADAM33, FBLN5, CYB5R3, TMEM240, TMEM119, NUMBL, TGFB1I1, PEA15, LRP3, PKN1, TWIST2, PDLIM7, CD99,
PARVA, GNA12, POFUT2, BIN1, FBXL7, COL6A1, ZYX, ABL1, AMPD2, EHD2, COL6A2, LIMK1, CLIP2, CUEDC1, SLC39A13, OLFML3, ZCCHC24, HOXA11, LAMB2, PTK7, MTSS2, COL1A1, ZNF358, MAGED1, ITM2C,
FAM234A, AHRR, HIC1, PLOD1, GPSM1, PXDN, PODNL1, SIX5, FAM20C, CTB-50L17.10, NUCB1, COL1A2, NME4, CDH11, SDF4, TSPAN4, AEBP1, FGFR1, NID2, CAPN5, GPR176, RASA3, CTIF, CPZ, LZTS2,
NLGN2, MAGED4B, MLLT1, RAB3IL1, CSF1, MEGF8, ADAMTS2, SMPD1, ATP8B2, MAP1A, PLPPR2, MMP2, NAGLU, FBLN2, RECK, NHERF2, P3H1, TEAD2, TNFSF12, CHPF2, DRAM1, LMCD1, LMOD1, SELENOM, SORBS3,
DLG4, COPZ2, ANXA11, CCDC102A, PLIN3, PCGF2, FBLN1, CD151, CXXC5, OAF, CTSA, PLOD3, DKK3, CAPZB, CD276, SSC5D, CEMIP, SLC39A7, CAVIN3, TPM2, GLIS2, DBN1, COL5A1, LRP1, LAYN,
ARSA, MAN2B2, PDE4A, PRRX2, S1PR3, FBN2, DIRAS1, CDIPT, RAB11FIP3, WDR1, ALDH3B1, NR2F1, TAGLN, SPEG, DENND5A, CD81, GRK5, CRTC1, GJD3, LOX, RAB34, MGAT1, AP2A1, UCHL1, APBB1,
ALPK2, MXD4, C14orf132, PDGFRB, KIF7, NID1, CAVIN1, ADGRB2, PLD3, NCKAP5L, SLC2A10, MXRA7, ELFN1, PCDHGC3, SELENON, TNS3, MED16, NFASC, HSPB6, PNMA8B, RHBDF1, GNAI2, CD99L2, MCRIP1, ATP6V0CP3,
NATD1, PODN, MGRN1, ANPEP, GRINA, PRAF2, LBH, NT5DC2, S100A4, PALM, EMILIN2, PLXND1, ST6GALNAC6, DAP, ERGIC1, PTOV1, MYO1C, CCDC92, PGAP6, TBKBP1, RCN1, JDP2, LTBP2, EVC, PDZRN3,
UBXN6, VKORC1, LRFN3, MAP1S, DAPK3, PKD2, RABAC1, CHPF, TCEAL3, BRI3, ADAMTS7, TCIRG1, PTPRN, FLNC, BMP1, LOXL2, STING1, STC2, ITGA5, TP53I11, C11orf24, MARVELD1, AFAP1, RTN2, COL16A1,
ARHGEF40, C1R, DOK1, DAAM2, CKAP4, LMF2, WNT5B, EMP3, TBX2, B3GNT9, RRBP1, MTCL1, SCAMP4, FADS3, SEPTIN11, PCDHGB5, PTMS, SLC38A10, CMTM3, SCYL1, FERMT2, COL5A2, SPATA20, LIMS2, SYT11,
PCBP4, COL12A1, SECTM1, CALHM2, CCDC106, SGSH, PACS1, ADM, SOX12, LY6E, TMEM184B, TRAM2, MASP1, COL6A3, BCAR1, ANXA5, GAMT, DCHS1, MAPK3, SNX17, OSBPL5, RIN3, SULF1, RAB11FIP5, TMEM47

Transcription factor: MEIS3 (Meis homeobox 3)
